Set: Congenital Absence Of External Ear
Species: Homo sapiens
Database: Harmonizome dataset DisGeNET Gene-Disease Associations
Link: https://www.disgenet.org/browser/0/1/0/C0702139
Set type: disease
Association: gene-disease associations curated from genetic association studies
Measurement: genetic association by data aggregation from genome-wide association and other genetic association studies

Genes (11):
- CDC45 (cell division cycle 45)
- ORC1 (origin recognition complex subunit 1)
- POLR1A (RNA polymerase I subunit A)
- HOXA2 (homeobox A2)
- FANCB (FA complementation group B)
- CDT1 (chromatin licensing and DNA replication factor 1)
- CHUK (component of inhibitor of nuclear factor kappa B kinase complex)
- GMNN (geminin DNA replication inhibitor)
- CDC6 (cell division cycle 6)
- ORC6 (origin recognition complex subunit 6)
- ORC4 (origin recognition complex subunit 4)
